# ximelagatran

Organism: Homo sapiens
Source: Harmonizome dataset GeneRIF Biological Term Annotations
Set type: biological term
Association: gene-biological term associations from literature-supported statements describing functions of genes
Measurement: association by literature curation

A member of the class of azetidines that is melagatran in which the carboxylic acid group has been converted to the corresponding ethyl ester and in which the amidine group has been converted to the corresponding amidoxime. A prodrug for melagatran, ximelagatran was the first orally available direct thrombin inhibitor to be brought to market as an anticoagulant, but was withdrawn in 2006 following reports of it causing liver damage. (Chemical Entities of Biological Interest Ontology, CHEBI_65172)

Genes (3):
F10 F2 F5
